Organism: Mus musculus
Source: Mouse Genome Informatics, Mammalian Phenotype annotations of single-gene genotypes

Genes whose perturbation gives this phenotype (1):
- Chdh (choline dehydrogenase): Chdh<em1Rmps>/Chdh<em1Rmps> PMID:31255657

Further genes annotated to more specific terms (9):
- Acad8 (acyl-Coenzyme A dehydrogenase family, member 8)
- Acads (acyl-Coenzyme A dehydrogenase, short chain)
- Adck2 (aarF domain containing kinase 2)
- Cltrn (collectrin, amino acid transport regulator)
- Hadha (hydroxyacyl-CoA dehydrogenase trifunctional multienzyme complex subunit alpha)
- Lmna (lamin A)
- Slc22a5 (solute carrier family 22 (organic cation transporter), member 5)
- Slc25a32 (solute carrier family 25, member 32)
- Tmlhe (trimethyllysine hydroxylase, epsilon)

Phenotype: decreased amino acid betaine level
less than the normal amount of the amino acid-derived zwitterion in which the ammonium nitrogen carries methyl substituents and bears no hydrogen atoms
Identifier: MP:0021134
Synonyms: reduced amino-acid betaine level
Parent terms: is a abnormal amino acid betaine level
Child terms with annotated genes: decreased circulating carnitine level (9)
